Gene set: DG(20:4(8Z,11Z,14Z,17Z)/22:5(7Z,10Z,13Z,16Z,19Z)/0:0)
Species: Homo sapiens
Database: Harmonizome dataset HMDB Metabolites of Enzymes
Link: http://www.hmdb.ca/metabolites/HMDB07555
Set type: metabolite
Association: protein-metabolite associations by manual literature curation
Measurement: association by literature curation

Genes (120):
- PNLIP (pancreatic lipase)
- ROCK1 (Rho associated coiled-coil containing protein kinase 1)
- PNLIPRP3 (pancreatic lipase related protein 3)
- PRKCE (protein kinase C epsilon)
- LIPE (lipase E, hormone sensitive type)
- MYO9A (myosin IXA)
- RASGRP1 (RAS guanyl releasing protein 1)
- SGMS2 (sphingomyelin synthase 2)
- RASGRP3 (RAS guanyl releasing protein 3)
- PLCH2 (phospholipase C eta 2)
- PLEKHM3 (pleckstrin homology domain containing M3)
- LIPG (lipase G, endothelial type)
- PLCE1 (phospholipase C epsilon 1)
- PRKCG (protein kinase C gamma)
- DGKI (diacylglycerol kinase iota)
- AWAT2 (acyl-CoA wax alcohol acyltransferase 2)
- PNLIPRP2 (pancreatic lipase related protein 2 (gene/pseudogene))
- ROCK2 (Rho associated coiled-coil containing protein kinase 2)
- SGMS1 (sphingomyelin synthase 1)
- PLCZ1 (phospholipase C zeta 1)
- MOGAT3 (monoacylglycerol O-acyltransferase 3)
- PLCB3 (phospholipase C beta 3)
- DGKE (diacylglycerol kinase epsilon)
- CHPT1 (choline phosphotransferase 1)
- CEL (carboxyl ester lipase)
- PLCH1 (phospholipase C eta 1)
- PLCG1 (phospholipase C gamma 1)
- PLPP2 (phospholipid phosphatase 2)
- PRKCD (protein kinase C delta)
- DGKK (diacylglycerol kinase kappa)
- CDC42BPG (CDC42 binding protein kinase gamma)
- PNLIPRP1 (pancreatic lipase related protein 1)
- PNPLA4 (patatin like domain 4, phospholipase and triacylglycerol lipase)
- STAC3 (SH3 and cysteine rich domain 3)
- CDS2 (CDP-diacylglycerol synthase 2)
- PLCD4 (phospholipase C delta 4)
- VAV2 (vav guanine nucleotide exchange factor 2)
- GMIP (GEM interacting protein)
- RAF1 (Raf-1 proto-oncogene, serine/threonine kinase)
- DEF8 (differentially expressed in FDCP 8 homolog)
- TNS2 (tensin 2)
- DGAT2 (diacylglycerol O-acyltransferase 2)
- ARHGEF28 (Rho guanine nucleotide exchange factor 28)
- DGKH (diacylglycerol kinase eta)
- LPL (lipoprotein lipase)
- PDZD8 (PDZ domain containing 8)
- RASSF1 (Ras association domain family member 1)
- CHN1 (chimerin 1)
- PRKCZ (protein kinase C zeta)
- DAGLB (diacylglycerol lipase beta)
- ARHGEF2 (Rho/Rac guanine nucleotide exchange factor 2)
- PRKCQ (protein kinase C theta)
- PRKCI (protein kinase C iota)
- KSR1 (kinase suppressor of ras 1)
- AKAP13 (A-kinase anchoring protein 13)
- RASSF5 (Ras association domain family member 5)
- ARAF (A-Raf proto-oncogene, serine/threonine kinase)
- PRKD1 (protein kinase D1)
- TRPC3 (transient receptor potential cation channel subfamily C member 3)
- PLCB1 (phospholipase C beta 1)
- UNC13B (unc-13 homolog B)
- RASGRP4 (RAS guanyl releasing protein 4)
- PLCD1 (phospholipase C delta 1)
- PLEKHM1P1 (pleckstrin homology and RUN domain containing M1 pseudogene 1)
- CHN2 (chimerin 2)
- CDC42BPB (CDC42 binding protein kinase beta)
- PRKCA (protein kinase C alpha)
- STAC2 (SH3 and cysteine rich domain 2)
- PNPLA3 (patatin like domain 3, 1-acylglycerol-3-phosphate O-acyltransferase)
- LIPF (lipase F, gastric type)
- AGK (acylglycerol kinase)
- TRPC7 (transient receptor potential cation channel subfamily C member 7)
- DAGLA (diacylglycerol lipase alpha)
- PLEKHM1 (pleckstrin homology and RUN domain containing M1)
- MOGAT2 (monoacylglycerol O-acyltransferase 2)
- TRPC6 (transient receptor potential cation channel subfamily C member 6)
- MOGAT1 (monoacylglycerol O-acyltransferase 1)
- PLCB2 (phospholipase C beta 2)
- BRAF (B-Raf proto-oncogene, serine/threonine kinase)
- RASGRP2 (RAS guanyl releasing protein 2)
- PRKCB (protein kinase C beta)
- UNC13C (unc-13 homolog C)
- KSR2 (kinase suppressor of ras 2)
- AWAT1 (acyl-CoA wax alcohol acyltransferase 1)
- CDS1 (CDP-diacylglycerol synthase 1)
- PNPLA2 (patatin like domain 2, triacylglycerol lipase)
- CDIPT (CDP-diacylglycerol--inositol 3-phosphatidyltransferase)
- RAPGEF2 (Rap guanine nucleotide exchange factor 2)
- PGS1 (phosphatidylglycerophosphate synthase 1)
- CDC42BPA (CDC42 binding protein kinase alpha)
- DGAT1 (diacylglycerol O-acyltransferase 1)
- PRKD3 (protein kinase D3)
- ARHGAP29 (Rho GTPase activating protein 29)
- PLPP1 (phospholipid phosphatase 1)
- LIPC (lipase C, hepatic type)
- CIT (citron rho-interacting serine/threonine kinase)
- DGAT2L6 (diacylglycerol O-acyltransferase 2 like 6)
- DGKQ (diacylglycerol kinase theta)
- DGKZ (diacylglycerol kinase zeta)
- DGKA (diacylglycerol kinase alpha)
- DGKD (diacylglycerol kinase delta)
- UNC13A (unc-13 homolog A)
- PITPNM1 (phosphatidylinositol transfer protein membrane associated 1)
- ARHGAP45 (Rho GTPase activating protein 45)
- DGKB (diacylglycerol kinase beta)
- PLPP3 (phospholipid phosphatase 3)
- PLCD3 (phospholipase C delta 3)
- RACGAP1 (Rac GTPase activating protein 1)
- VAV3 (vav guanine nucleotide exchange factor 3)
- VAV1 (vav guanine nucleotide exchange factor 1)
- SNTG1 (syntrophin gamma 1)
- PLCB4 (phospholipase C beta 4)
- PCYT1A (phosphate cytidylyltransferase 1A, choline)
- GAL3ST1 (galactose-3-O-sulfotransferase 1)
- PRKCH (protein kinase C eta)
- STAC (SH3 and cysteine rich domain)
- DGKG (diacylglycerol kinase gamma)
- PLCG2 (phospholipase C gamma 2)
- PRKD2 (protein kinase D2)
- MYO9B (myosin IXB)
